Organism: Mus musculus
Source: Gene Ontology annotations
Aspect: biological process
Evidence codes: IEA electronic annotation; ISO sequence orthology

Genes annotated directly (3):
- Mrm1: involved in, IEA
- Mrm2: involved in, IEA; ISO
- Mrm3: involved in, IEA

GO term: rRNA 2'-O-methylation
The addition of a methyl group to the 2'-oxygen atom of a nucleotide residue in an rRNA molecule during ribosome biogenesis.
Identifier: GO:0000451
Parent terms: is a rRNA methylation
